Relations of Homo sapiens APOBEC2 in MSigDB transcription factor motif sets, through Pathway Commons

APOBEC2 has its expression controlled by GATA1; IL10; IRF7; MEIS1; MYOD1; REPIN1; TCF3; TFAP4; TGIF1.